# P-type ion transporter activity

Organism: Sus scrofa
Source: Gene Ontology annotations
Aspect: molecular function
Evidence codes: IEA electronic annotation

Enables the transfer of a solute or solutes from one side of a membrane to the other according to the reaction: ATP + H2O = ADP + phosphate, to directly drive the transport of ions across a membrane. The reaction is characterized by the transient formation of a high-energy aspartyl-phosphoryl-enzyme intermediate.

Genes annotated directly: enables, IEA (4):
- ATP13A2 (ATPase cation transporting 13A2)
- ATP13A5 (ATPase 13A5)
- ATP13A3 (ATPase 13A3)
- ATP13A4 (ATPase 13A4)

Further genes annotated to more specific terms (19):
ATP2A1, ATP12A, ATP2B2, ATP2A3, ATP2C1, ATP2A2, ATP1B1, ATP1A3, ATP7B, ATP1A2, ATP2B1, ATP1A1, TMEM94, ATP2B4, ATP4A, ATP1A4, ATP2B3, ATP2C2, ATP7A

Identifier: GO:0015662
Synonyms: ATPase activity, coupled to transmembrane movement of ions, phosphorylative mechanism; P-type ATPase activity
Parent terms: is a P-type transmembrane transporter activity
Child terms with annotated genes: P-type calcium transporter activity (9); P-type cadmium transporter activity (1); P-type proton-exporting transporter activity (2); P-type sodium transporter activity (5); P-type potassium transmembrane transporter activity (7); P-type magnesium transporter activity (1); P-type monovalent copper transporter activity (2); P-type manganese transporter activity (2)
